# Abnormal Axon Morphology MP:0005404

Organism: Mus musculus
Source: Enrichr library MGI Mammalian Phenotype Level 4 2024
Set type: genes associated with a phenotype
Resource: http://www.informatics.jax.org/

Genes (138):
Aatk, Abcd2, Acbd5, Adgrg6, Afg3l2, Aga, Agrn, Als2, Ank2, Arsa, Basp1, Borcs5, Cacna1a, Cacna2d2, Camsap3, Cd47, Clcn6, Clp1, Cmtm5, Cntnap1, Dclk1, Dlg3, Dst, Efhd1, Efnb1,
Efnb2, Efnb3, Egln3, Eif2b5, Epb41l3, Epha4, Epha7, Ephb1, Ephb2, Ephb3, Erbin, Fa2h, Fezf2, Fscn1, Rufy3, Gabbr1, Gal3st1, Galc, Gan, Gap43, Gars1, Gjb1, Gldn, Gpm6b, Hapln2,
Hgs, Hmbs, Hspa5, Hspg2, Ighmbp2, Il6, Ireb2, Isl2, Khdrbs2, Kidins220, Kif20b, Kif2a, Klc1, L1cam, Lepr, Lgi4, Lmna, Lpin1, Lrrk2, Lrsam1, Man2b1, Map1a, Map1b, Mapt, Mid1,
Mme, Mmp24, Mnx1, Mag, Psap, Mtcl1, Ndrg1, Nefh, Nefl, Nefm, Nf2, Nfasc, Nr2f1, Nrcam, Nrdc, Pex10, Pi4k2a, Pla2g6, Plec, Plp1, Prkab1, Prph, Ptpn13, Pura, Pmp22,
Pycr2, Reep1, Rhoq, Sbf2, Scn1b, Scyl1, Septin7, Sh3tc2, Six6, Slc12a6, Slc16a3, Slc17a7, Slc9a1, Sox10, Spart, Spast, Spg21, Spg7, Spock3, Sptbn4, Stmn2, Svbp, THUMPD3-AS1, Tlr3, Tmem106b,
Tmem184b, Trim2, Trim32, Tubb2a, Tubb4a, Tyrobp, Vcan, Vegfa, Vps35, Xk, Zbtb18, Zfp106, Zic5
